Relations of Homo sapiens PUF60 in MSigDB transcription factor motif sets, through Pathway Commons

PUF60 has its expression controlled by E2F1; ELK1; TFDP1.